# oxidoreductase activity, acting on paired donors, with incorporation or reduction of molecular oxygen, reduced pteridine as one donor, and incorporation of one atom of oxygen

Organism: Danio rerio
Source: Gene Ontology annotations
Aspect: molecular function
Evidence codes: IEA electronic annotation

Catalysis of an oxidation-reduction (redox) reaction in which hydrogen or electrons are transferred from reduced pteridine and one other donor, and one atom of oxygen is incorporated into one donor.

Genes annotated directly (2):
- th2 (tyrosine hydroxylase 2): enables, IEA
- tph2 (tryptophan hydroxylase 2 (tryptophan 5-monooxygenase)): enables, IEA

Further genes annotated to more specific terms (1):
- agmo (alkylglycerol monooxygenase)

Identifier: GO:0016714
Parent terms: is a monooxygenase activity; is a oxidoreductase activity, acting on paired donors, with incorporation or reduction of molecular oxygen
Child terms with annotated genes: tryptophan 5-monooxygenase activity (2); tyrosine 3-monooxygenase activity (1); glyceryl-ether monooxygenase activity (1)
